# cellular response to hydroperoxide

Organism: Homo sapiens
Source: miEAA, miRPathDB GO Biological process mature

microRNAs (3):
hsa-miR-200b-3p, hsa-miR-448, hsa-miR-96-5p
